Organism: Homo sapiens
Source: Harmonizome dataset TargetScan Predicted Nonconserved microRNA Targets
Set type: microRNA
Association: target gene-microRNA associations predicted using nonconserved miRNA seed sequences
Measurement: association by computational motif search

Genes (1032):
PDK1, ZPBP, SLC35F3, PSMD14, PSG1, AGAP4, AGAP5, AGAP6, PDE7A, MAPKAPK5, COL1A2, GEM, TMBIM4, BRWD3, KLHL5, EFCAB5, PLSCR1, AASDH, PREPL, AGAP7P, EPYC, PYHIN1, TMEM59, CREM, SUPT7L,
LACTB, DNAJB9, NFXL1, ESF1, MEIOB, POLK, NUDT21, POLR1D, SETD9, FOLH1, MPP4, TAX1BP1, AGAP11, WDR59, C1orf146, KIAA0319, PTGER2, CXCL9, C9orf72, FOLH1B, MFAP3, SSMEM1, BTLA, IMPA1, ROBO1,
LNP1, SPOCK3, RBM17, ZNF12, ZNF284, GGCX, INTS13, DNAJC2, SCARA3, NINL, SAT1, BLTP1, C1QTNF3, NOP10, TMEM192, FMO2, DUSP4, ZCRB1, PHACTR3, SERPINB3, PDPN, CHCHD7, PDHB, RBMY1J, RPS29,
PAGE4, ITM2A, KIF21A, LRRIQ3, TBC1D15, TADA2B, COL21A1, TCTN1, ADCY7, TRAPPC13, GTSE1, NSL1, SPATS2L, TMEM182, SLITRK5, STARD4, KIAA0825, MAGEA12, NCKAP1, POFUT1, METTL14, RBMY1A1, SLC10A2, RBMY1B, RBMY1F,
RBMY1E, RBMY1D, ZNF695, MTHFS, MDM4, PGAP2, SNAP23, MORN2, FABP7, DENND5B, NOL8, TES, LIMA1, ELMO1, TPBG, CYP2E1, NEK1, STK17B, NPHP3, LHCGR, TMEM14A, ZNF438, ERBIN, ARHGAP5, MTMR2,
STK26, CSN2, RBM47, ALG10B, ERCC6L2, EOGT, ST20-MTHFS, TMEM43, TMPRSS4, BZW1, GPR37, PTPDC1, CLDN16, USP1, SERPINB4, FMR1, SLC38A9, INTS10, GADD45A, EBPL, SPRED1, PCDH15, KCNT2, CCDC179, SHISA9,
GABRR1, BANK1, DISC1, SUN1, BMP2K, TECRL, SHMT1, LCP2, TRPM8, TMEM158, RNF145, PXN, CDC14B, CDC14A, SNX19, NRG4, XPOT, VPS50, MRC1, ZNF554, ADAMTSL1, ZNF233, FRA10AC1, CCZ1B, LRCH2,
RCHY1, IQCJ, ATXN3, SERPINE2, MCEE, PGAM5, DMGDH, CD1C, SLC26A4, C6orf62, SLFN11, ME1, MLLT3, ARL5B, ZSWIM2, FYB1, DEPDC7, MSRB2, AASDHPPT, PNPLA4, ZNF680, GYG1, ATP6V1G3, TSPAN2, DOK5,
ASB8, PAPOLG, CWC22, IKBIP, AKAIN1, CT45A2, PAXIP1, RSRC1, SPATA13, FOXF1, ALG5, PSG5, PSG3, CBLL1, PROS1, SMIM10, TDP2, CHRNA9, NRIP1, MS4A7, GAR1, MCM8, MTFR1, CTNNA1, TFB2M,
SMAD5, TM2D3, FBXO38, TIGIT, DFFB, WDHD1, ZHX1, TM9SF1, LIG4, AKAP11, CDIN1, TOMM6, DNAH8, GGH, GPRASP1, GALP, SLC38A4, FAM110B, CGAS, PRELID2, ATG4C, MYO10, VRK1, CCT2, XKR9,
ZNF711, CCDC141, SGPP1, NIBAN1, PNMA1, SEC23A, SLC66A1LP, PI15, PLEKHG7, HMGCLL1, SRSF5, PMPCB, NDUFS1, LDHAL6A, MAPKAP1, MIB1, ZNF250, SLC41A1, HADH, ACSL6, BAZ1A, BANP, GBP2, NSRP1, MAGT1,
TDG, ADAM12, IL20, NAT1, PSG2, CXorf49B, IDI1, TRABD2B, PLAC8, TSPYL6, GLRB, TEX10, RGCC, CNTLN, TRIM59, PROSER1, HTATIP2, CLEC4D, DOCK10, AFAP1L2, POLR3E, DKC1, AKIRIN1, MACROH2A1, CAV2,
ZNF474, ALAD, PRKG1, RUFY2, HEMGN, NDUFAF5, CXorf49, PPP6R3, TMEM87B, C9orf85, FAM216B, CCDC34, MS4A14, TDRD3, PTGER3, HERPUD2, CXCL6, PIBF1, GABRA1, SLC30A9, ALS2, ATG10, SLC25A46, QKI, ADHFE1,
KNG1, SDHAF2, SACM1L, MYT1L, CETN1, FSIP1, ZDHHC15, COL10A1, DMP1, STXBP4, POGLUT1, ARHGEF33, PRR3, PTS, TBC1D1, GPM6B, SPATA22, UXS1, ATG5, ANO1, NUP35, UBXN2B, ZIC2, SEPTIN10, SIDT1,
PCSK1, SPRYD4, NOTCH2, RAPGEF6, FSD1L, GTF2H3, GNE, SI, RASL11B, MDGA2, ZCCHC12, ZDHHC20, GART, RPS6KB1, PRKDC, PABPC4L, VNN2, AQP4, DARS1, HDAC8, SEH1L, AKIRIN2, RSAD2, H2AZ2, MRPL47,
DTD2, PTGDR, PIP4P2, SAR1B, TMEM45A, OTOGL, GEMIN5, USH2A, PPP1R12A, ZFP37, TET2, PRPF18, TPRX1, IQCB1, DCHS2, CCDC71L, MYO1H, LGALS8, STOML2, TREML4, COQ2, RNF7, SEC24B, CXCL8, BIRC6,
FBLN5, CMBL, SLC15A2, MBD3L2, MBD3L3, MBD3L4, MBD3L5, NRBF2, DIPK2A, CABP4, LRRTM4, IYD, MIMS1, PIGK, KLHL32, SPAG16, TCP11L2, DDX46, AFDN, KRT10-AS1, GNAI1, AGL, COL6A6, SUMO1, TMEM38B,
RSL24D1, CHEK1, COXFA4L3, RESF1, RBMS3, METAP1, MAGI1, CEACAM8, ARID1B, FAM13A, SUCLG2, SLC36A4, CT45A5, RIN2, FCHSD2, F13B, PLA2G12B, LRRC7, HERC1, MRPL13, CDKN2AIP, PHF8, SH3BGRL, TLL2, TIGD6,
DNAJC12, NLRC3, CUX1, FBXO34, DTWD1, ZNF470, B4GALT4, TXLNGY, DCAF8L1, MSTN, C17orf100, TTC33, GLE1, PLS1, TET1, PIEZO2, TAS2R13, UMODL1, MINPP1, RAB2A, CA3, CA1, SLC30A7, EHBP1, CRBN,
TENT5A, CUTC, MAP9, SUCLA2, TMEM229A, DTHD1, CDC7, MAGEB3, CCNG2, ESM1, NIPA2, ANXA13, ATAD2B, ARHGAP15, PDPK1, WDSUB1, TMEM260, PELI1, COMMD6, SLC2A2, MOSPD1, ZNF225, ETAA1, MEGF10, UPK1B,
ODC1, UNC50, CLMN, ACTN2, TSPAN13, RNGTT, USP9Y, AIRIM, IGSF10, PSMD12, LHX9, GFM1, HLA-DQA1, NPY1R, TUT4, COMMD10, DELE1, ITM2B, IER3IP1, NAALADL2, KLHL9, DNAH14, DNAH10, KERA, FCF1,
PAQR4, GALNT10, ARL6IP6, UBTD2, LMCD1, KIF14, ZFC3H1, ZNF488, ZNF485, HIGD1A, SGCB, RPL37, MTHFD2L, API5, RNF139, RAB3IP, ZNF345, NUDT10, KIF27, TASOR2, TNFAIP8, ZWILCH, SFMBT1, HPGD, TRA2A,
NDUFA5, OGN, YWHAZ, LRPPRC, ZNF45, CCDC146, FN3KRP, TMF1, CCNB1, HGF, ZNF469, RCBTB1, ENTHD1, NPM1, C1orf56, MIER1, NAMPT, SLC25A16, STXBP6, PRKCB, SLC11A2, MRPL32, PPM1B, GCFC2, RUBCNL,
CYP51A1, CAPN7, TRAPPC3L, C1GALT1, DPY19L4, GIPC2, GCNT1, UNKL, KCTD18, AGMO, TRAK1, PCDH18, XG, MRPS10, URI1, AHR, TSLP, EPB41L4B, SMAD2, VWDE, RNF19A, GOLT1B, HSPB3, PAQR5, ATL2,
PURG, TNFRSF10B, TAFA1, CHAF1B, SYTL2, LRRC3B, TPR, ST8SIA4, GALK2, SH3GL3, POFUT3, LONRF3, SINHCAF, CFAP161, CCDC68, PKP2, UGT1A8, UGT1A9, UGT1A4, UGT1A5, UGT1A6, UGT1A7, UGT1A1, UGT1A3, PRICKLE1,
SEPTIN14, ESRRG, ZBTB6, APOOL, RBM18, NEMP1, PRKAG2, AZI2, RBBP4, CCDC15, BBS7, ENOSF1, PTP4A2, DEPDC1, CBFB, DNAL1, MIGA1, SFPQ, PROM1, RNF187, RPL22, UGT1A10, CEACAM5, PDC, GPR34,
ZC3HAV1, GPX7, RCAN2, TMOD3, CHMP3, ATP5F1C, KDM1B, ZNF605, PCDH20, NUP107, COX5A, CHIC2, PDGFC, PTPN20, DENND1B, LIN7C, SEC14L2, NUP153, KLHDC10, SPATA6, RNFT1, KIAA1549L, CLIC4, PEAK1, INCENP,
TANK, ATL1, C18orf54, HECW1, TFAM, RPRD1A, PARP1, SLC8A1, MEIOC, ZFYVE16, ZC2HC1A, SHISA3, ZFR, ABRACL, XYLB, EXOC6, CENPU, DHX33, PBX1, JCHAIN, EIF1AX, GRPEL2, LONRF2, DPPA3, HMGN3,
GNAO1, GFPT1, MED14, RNF103-CHMP3, PPTC7, AP3D1, DLD, DUSP12, ATXN7, RIMBP2, LOC100132146, PDLIM5, PCDHB7, CPNE3, ASF1A, ATP11C, DNM3, ZNF436, GDA, CLDN6, ING3, SEMA3D, TOX, BBX, ARPC3,
SAMD12, HSBP1, IQGAP2, SYT10, HS2ST1, KDM4C, STX12, PDS5B, RAG1, NIN, PTPN12, FOXN2, POU4F2, AZIN1, DCX, VSNL1, GPR65, KBTBD3, DCTN5, KCMF1, NEIL1, LRP2BP, LINC03042, ALKBH1, FOS,
CCDC186, TMEFF1, MRPS16, MTPAP, KLHL42, HSPA13, VNN1, UHRF2, ULK2, CERS3, ZNF706, SLC40A1, ACAD11, ZBTB1, KCNJ15, TAFA2, SZT2, TTF1, SLC25A27, MICU2, MSRB3, PDE8A, BLOC1S5, NET1, ANKRD46,
LYPLA1, GAD1, BIVM, REDIC1, FBN2, MPP7, FAM169A, ANAPC13, PTGS2, ADH7, CYP26A1, CNOT6L, MSANTD3-TMEFF1, TMEM35A, FAM229B, KCNE2, COX15, SAV1, PDE3A, TNFAIP6, RPP30, GARIN2, EDEM1, PDZD2, RAB18,
DIXDC1, CPXCR1, NFE2L3, ABCC4, GOLGA4, PIGT, GBE1, RTCA, SLC4A10, RBBP5, ARL5A, LRP11, RAB11FIP2, FAH, EGF, LRRCC1, PIWIL1, DNMBP, YTHDF3, ZNF460, PTN, DPY19L1, SYT14, COMMD2, UFL1,
SPCS3, MARF1, TIA1, GORAB, SELENOT, MPC2, CFAP418, LYN, ZCCHC10, VWA8, HNRNPU, HNRNPM, CHM, CAMTA1, HOXD8, F11, ARHGAP42, RABGGTB, DMD, WASHC4, C5orf15, CARD8, C10orf90, UBR5, NOL10,
KCTD3, KCTD6, RP2, PGM2L1, MACC1, IL6ST, LINC02915, ACTR8, CCDC144NL, DBF4, MCC, PKN2, ECHDC1, SLC39A8, ZNF230, LBR, GABRA2, DCUN1D1, DCUN1D4, ZBTB41, TTC39B, YOD1, SMAP2, DOP1B, TIFAB,
RBBP6, OSBPL1A, PIGR, ATP5MG, RBBP9, ARF6, TLR7, ARID4A, DMXL2, PLCB1, PPM1A, MROH5, TRPA1, RAB3C, OTUD1, PANK3, YPEL5, ATP7A, ABI1, HGSNAT, ADGRL4, WASHC5, NT5DC1, PMAIP1, LRRC10,
MUC7, TTC14, SFRP4, RPS20, NUS1, ATP6V1E1, MAB21L1, PGK1, DCLK1, DSN1, TYMSOS, CT55, CLIC2, PRKACB, ENDOU, YAF2, NDFIP2, ZNHIT3, LSR, FZD6, UFM1, SHTN1, ALDH2, ARL6IP5, OSER1,
ALG13, ERAP1, CHRDL1, ANK3, SLC10A7, ZNF260, MPP1, DNAAF5, SPN, TRPC5OS, ZFYVE28, CX3CR1, DPPA2, F9, TMEM218, GMFB, SH3BGRL2, MRPL57, DRC10, IPCEF1, BACE1, THAP10, YTHDC2, NYAP2, ATP6V1A,
SOX2, ENPP5, IPO11, MBNL3, BBIP1, ZDHHC14, POMP, VMA21, ZIC1, IL9, ZNF23, SLAMF8, NUP58, CCR2, S100B, TATDN3, CNGA2, ZNF449, OPA1, SPG21, MARK1, DPH5, KATNBL1, COPS8, MAMLD1,
GOLGA6C, UGT2B17, HOOK1, JAK1, MKRN1, TIGD7, VPS52, CTNNA2, EDIL3, EDNRA, MBOAT1, NFS1, ACVR2A, NIFK, RCC2, PTPN2, CD302, INPP5F, DDX52, ZBBX, SNX16, BRAP, CEBPD, CCNYL1, QRSL1,
LY75-CD302, OTUD6A, TCAF1, SNX7, FANCD2, VEZF1, TTN, RUNDC3B, VEZT, AKR1C3, CEP63, COQ10A, SEM1, BNIP2, ARHGEF7, RNF152, CLGN, GGACT, CCDC121, MRPL34, PHTF2, FBXO21, ANAPC16, TBC1D9, GATA6,
ABCA9, CYP39A1, RAB32, ZNF607, TUBGCP5, ZNF721, FAM13C

Set: hsa-miR-607
microRNA 607. microRNAs (miRNAs) are short (20-24 nt) non-coding RNAs that are involved in post-transcriptional regulation of gene expression in multicellular organisms by affecting both the stability and translation of mRNAs. miRNAs are transcribed by RNA polymerase II as part of capped and polyadenylated primary transcripts (pri-miRNAs) that can be either protein-coding or non-coding. The primary transcript is cleaved by the Drosha ribonuclease III enzyme to produce an approximately 70-nt stem-loop precursor miRNA (pre-miRNA), which is further cleaved by the cytoplasmic Dicer ribonuclease to generate the mature miRNA and antisense miRNA star (miRNA*) products. The mature miRNA is incorporated into a RNA-induced silencing complex (RISC), which recognizes target mRNAs through imperfect base pairing with the miRNA and most commonly results in translational inhibition or destabilization of the target mRNA. The RefSeq represents the predicted microRNA stem-loop. [provided by RefSeq, Sep 2009] (NCBI Entrez Gene Database, 693192)
Link: http://www.targetscan.org/cgi-bin/targetscan/vert_70/targetscan.cgi?mirg=hsa-miR-607
